# Uncombable Hair Syndrome

Organism: Rattus norvegicus
Source: Rat Genome Database disease ontology annotations
Evidence codes: ISO sequence orthology

Genes annotated directly (3):
- Padi3 (peptidyl arginine deiminase 3): ISO from CTD; ISO from ClinVar PMID:25741868
- Tchh (trichohyalin): ISO from CTD
- Tgm3 (transglutaminase 3): ISO from CTD

Identifier: DOID:9005997
Synonyms: Cheveux incoiffables; Pili trianguli et Canaliculi; UHS; Unmanageable hair syndrome
Parent terms: is a syndrome; is a hair disease
Child terms with annotated genes: Uncombable Hair Syndrome 1 (1); Uncombable Hair Syndrome 2 (1); Uncombable Hair Syndrome 3 (1)
